# melanosome (GO:0042470)

Organism: Danio rerio
Source: FishEnrichr library GO Cellular Component 2018
Set type: genes annotated to a Gene Ontology cellular component

Genes (12):
rab27a rab38b pmelb tyrp1b rab38c dct rab27b tyrp1a zgc:162171 tyr rab32a rab32b
